Transcription factor: JUND (JunD proto-oncogene, AP-1 transcription factor subunit)
Organism: Homo sapiens
Source: TFLink, small- and large-scale evidence (part 4 of 5)

Targets, continued:
MED25, SPAG17, SLC22A24, BFAR, GPR62, UNC93B1, LRRC74B, APOL2, ATP1B3, SULT1B1, FOXM1, MCM2, GPATCH8, CYLC1, CCNB1IP1, RAI14, ZNF483, ANKFY1, FGF11, CLEC11A, NAT16, FUZ, KLHL5, MRPL40, DPP3,
RBBP8, FKSG59, NR0B1, PTGER2, SIRT6, RRN3, LTN1, HSD17B11, FGD1, PNMA1, CYP51A1, SYNGR4, RALGDS, TLE3, CFAP69, TNIK, ITPR3, AVPI1, UTP25, YTHDC2, THAP2, C1orf198, SNRPD2, LMNA, RBM22,
NSUN5, CUL9, TRBJ2-7, RTL5, FGF1, FGF12, IFITM10, RPL18, ACP1, VPS16, WFDC1, RNPEP, POLD1, METTL1, FBXO24, TRAPPC13, FLNB, SULT2A1, CYP2C9, MBL2, RBMX, SLC67A1, GH1, EPS15L1, RABEP1,
PURB, C6orf62, WBP2NL, DECR2, MYO1D, AQP12A, STX12, SLC11A1, FAM241B, COQ8A, ALG1, GTSE1, OGFOD2, IFT81, PFKL, ANGPTL6, MOGAT1, SHCBP1, PKD1, TMEM80, ADCK5, NTRK2, TRAV18, SAFB, USP31,
CFAP58, CTSZ, RNF167, LHX3, H2AC20, PIK3R2, GRK3, KDF1, PRPF31, FBXL6, TMEM200A, BRD2, TBPL2, CIDEB, JOSD1, KCNK6, CBX4, RCC1, TEX264, TBL1X, FASTK, ADAMTS7, OTUB2, SLC27A1, TMEM222,
ABCB11, GSS, TRAV8-2, SOX7, TMEM178A, UQCRC2, KDM1B, NACC2, SRGN, SMIM14, ABI1, ADD1, ENPEP, TBX3, LAD1, F8, VPS26A, PPIL1, TWIST1, CDC42SE1, ORC6, THSD7A, PDE12, KMT2D, SLCO1C1,
EVPL, PSTK, SH3BP1, CD36, CDK2, CARD16, ANO8, COA5, ASB9, CATSPERD, MITD1, PAG1, LGALS3BP, SPOPL, KLHL33, CDH10, GNB2, ZFP36L1, DIP2B, CAMLG, DCTN2, HCCS, PIH1D2, SLC41A2, SIDT2,
E2F8, ADRA1B, PTGER3, GIMD1, POLDIP3, PPM1B, AHSA2P, DDX25, NIPSNAP3B, DNAH5, TEAD4, TIMM21, TBC1D9B, STAMBP, ARL4D, CXCR2, RUNX1T1, ATXN3, SLPI, DRC10, FDFT1, ARMC1, STAT1, AGAP2, GUK1,
THBS2, STOX1, PPFIBP2, NFKBIZ, CEP76, RNASEH1, USP20, GRB10, CACNA2D4, ETV5, ZNF774, AGTRAP, TF, WDR4, SURF6, BOLA1, LRP6, MPST, LRRFIP1, SLC12A7, TRMT13, ULK1, TUBE1, NLGN2, FARP2,
MIXL1, PRKAA1, SSB, CIRSR, PPARGC1B, PES1, LARP4B, C2CD2L, CREB3, RASGRP3, RRP36, OR4K17, DNM3, DNAAF4, IFRD2, CNR1, ST3GAL3, FBN1, TNPO2, KRT86, RACGAP1, GPR34, DDX17, TRMO, GBA1,
PDE1A, PLIN1, KCTD14, LXN, PSPH, PDCD6IP, FANCB, FAM219A, PAIP2, CNTN2, MVB12A, UBXN2A, AGTR1, SLC25A35, SAMD14, SLC66A1, PRPF38B, ERCC6L, PDK4, TRIM58, AKR1D1, TBCK, NHEJ1, ENPP2, MGAT4B,
LRRC8D, MUCL1, VEGFC, PREX1, C6orf52, SLC39A14, CIB1, RSPO1, SLC37A1, NELFCD, HES2, DCC, FZR1, PTPRN, ATP5MG, RIOK3, WDR83, ACOX3, TRAJ12, COG7, EEIG1, CCDC191, ARL2-SNX15, MYCT1, STK38L,
FAM120A, CDCA7L, RBM41, MSL1, CTSW, ZNF254, CDC26, RHOBTB2, FCHO2, SEZ6L2, ARMCX6, PRKCZ, ANO3, ARHGEF1, TSNAX, NRG1, PCSK5, EIF4EBP3, POLRMT, ARL8B, VAX2, OR51E2, PPM1K, CMTM7, POM121C,
KRT5, SLC8A3, NALF1, KHDRBS3, HAND1, ENO4, PSMA2, VGF, ZNF737, C20orf141, IFT38, SP140L, ANKS4B, SLC30A6, OXCT1, PAGE5, SDS, SENP8, TMEM237, CCP110, MINK1, SFTA3, KATNAL2, PDE7A, CCDC77,
ANKRD29, MBOAT4, ATP5PF, SEC24B, KLF15, AIFM2, CDK12, TEX11, SPRR2A, LIPA, RPS12, GABRA5, TPGS1, CD79B, RNF139, ATF6, KCTD10, FAM184B, FBXO44, MRPL45, LRRC74A, DOK1, VASH2, CREM, ADGRF2P,
KLHDC2, INPP1, C2CD4A, ZNF652, KIF15, NARS1, HOOK3, PTRHD1, NRROS, TENT4B, HNRNPA0, PCIF1, MCCC2, ATP10B, NFASC, TMEM160, ATRIP, DBNDD2, RNF126, PHYH, EIF4A1, PURA, RARB, IBTK, APOBR,
CHID1, SYTL3, EXOSC9, CDC42EP1, LLGL1, EPM2A, CWF19L2, HSPBAP1, LPCAT3, PTPRS, CD226, ZNF343, LOX, TRIM25, HLA-DQA1, WDR17, CALCRL, TUBGCP3, SUPT20H, MPZL3, ATP6V0A2, UHRF2, SPART, ATP2A1, ATG3,
ERRFI1, EP400P1, PTH2, MMP9, PLP2, KCNH5, LYPD1, ARHGEF37, SMNDC1, COQ3, ZNF799, CCDC9, C19orf53, GLIPR1, PYGO2, CEP250, TOGARAM2, TTC29, CARD11, SERPINA5, RPL9, SGPL1, KLK15, ARSK, CIZ1,
SF3B6, TREML2, ITSN2, MFSD11, ADAMTS12, MLF1, SNRPF, STIP1, PTPN9, AXDND1, PRR9, MINPP1, ZNF706, HSD17B10, TASP1, RNF175, SLC2A12, PHC2, NOP58, RAB8A, PDCD10, FANCL, AK3, YWHAG, NCOA6,
SAXO6, RELA, ISOC1, CCDC110, TMEM88, MYOM3, KLF14, EGFR, CENPL, HCN3, MED20, PELI2, P2RY8, PLCB3, NR3C1, TMEM167A, BTG2, VWA5B1, CA5A, MED16, ZNF710, MMP17, RIC8A, CCDC102A, NID2,
OPN5, ASH1L, NCAM2, CNTRL, SULF2, KIF13B, ZNF462, BRAT1, FBXO43, ZNF836, SDK2, RAB43, COQ8B, ANO2, DCTN4, CTR9, DOCK8, VKORC1, EN1, MRPL51, TFAP4, ATP5IF1, FYCO1, CLDN4, SLC7A8,
ACOT11, KCNV1, SRRM4, CUL7, H1-10, MAPK8IP1, DLAT, APOL6, CABP1, HEXIM1, ERCC6L2, RAB13, SLC20A1, SPN, GLYCTK, BTG4, SLC43A1, ZDHHC8, TRIM65, APLF, EYA4, DYSF, PLIN5, PLS3, TMEM114,
PLRG1, SLC22A5, TTLL5, TLCD5, STXBP6, RGS10, PROP1, APPL1, PSORS1C2, PTAFR, SLC10A3, RPL27A, CKS1B, SGF29, VWA1, CRB2, SLC25A15, C2CD4C, JMJD6, ZNF444, DKK2, MDFI, PIGU, ZDHHC12, POLR3G,
DSCR4, ACBD6, SFXN2, PSMD11, F2, FPGS, TMEM121, PAPOLG, TXNDC17, RSBN1L, PNPLA7, CILP, CSTA, MZF1, SLC45A3, PLSCR5, HSD11B2, PAGR1, PPTC7, CTTNBP2, SKIC2, RMI1, DIPK2A, C4BPB, UQCRB,
BLMH, BBS1, ARHGAP40, MYT1L, CARD8, KCNJ6, TMPRSS11D, VPS26B, SLC35F2, A1BG, DMGDH, SAP30L, ERP44, FRG1, ZNF609, ATP13A1, CRPPA, TMX3, GGH, ZNF148, PDLIM5, HS3ST2, RAI1, CCDC122, NMB,
RANGAP1, ALB, SYNPO2, C2orf42, SGPP2, TIGD4, STUM, CCR1, KRT16, C11orf97, TARS2, PNLIPRP1, SETBP1, SLC7A2, TMEM62, METTL27, TPSG1, GSX1, CCDC107, ARMC2, MRPS14, MYL2, PEAR1, ISCA2, PDCD4,
LOC402624, ZNF19, HMBOX1, ZFP69B, GATB, ANKLE2, ACAD11, ITGA7, APOB, PDE4B, ANKRD11, BCORL1, RORA, C17orf75, ACBD7, VAMP7, POMT2, DEPDC7, DAPP1, PDS5A, IL2RA, AGO4, SRSF7, APH1A, OAT,
SCN3B, MDM4, MRPL42, MISP, CD248, DCTD, MELTF, MRPL12, CTSO, SLC7A7, BPNT1, PFKP, EML4, RAET1G, CCIN, HMGN3, ADAM28, GALNT9, SPIB, IFT27, UGT2B28, CTSE, CIAO2B, WDR5, MYO5C,
TMUB2, TWF2, TPM1, TRIM11, KDELR3, EMC6, DLST, RAD51AP1, RFX8, ERC2, DOLPP1, RNF169, SUSD6, WASHC2A, IGLV5-45, PRKAR1A, SLC4A9, CHMP7, FSTL4, STC2, CSGALNACT1, RIT1, SLC25A21, RXFP3, CLASRP,
CMAS, LRP1B, SCT, SLC52A3, JAK1, ENOPH1, TVP23C, TMEM205, KEL, ACMSD, SGCB, ARRB2, RAMAC, SBK2, NR5A2, ZC3H18, ZNF141, PARL, CSGALNACT2, CKAP4, ZBTB21, AURKAIP1, CSRNP3, ATG13, SBSN,
ENPP1, CEP350, LIMS1, STXBP3, TTC21A, BICRAL, PPIL6, OR51B5, MARCHF3, SLC16A2, PHRF1, B4GALT4, ACAT2, ZNF829, WASHC5, FGFRL1, HBE1, S100A14, R3HDM2, EPHA1, UBE2W, RCE1, ATP5MC1, NRXN2, RTL8A,
REPS1, JMY, EIF2D, ACOT7, FRYL, GUCY2C, HOXC13, CCDC146, RIMS2, ABCA10, E2F2, SCRT1, ENSA, RAB11FIP1, PRR16, BHLHE40, ADRA2C, CFAP43, GPR156, RBM39, GJA1, INSIG2, CREG2, ATG2A, KIF21A,
STRN4, CCNA2, MNAT1, MRPL28, PWWP2A, BIRC5, DDAH1, GPD1, SHOC2, ATP8A2, CBLC, SRRM2, ACOX2, HEPH, ZBED5, ARL6IP1, SSNA1, SAP30, HNRNPUL2, CEP95, BEX3, CIB2, FBXO15, PCDHGA9, TMEM253,
ZNF606, LRRC8C, NKX6-1, EPDR1, PSMA5, ASB1, MRPL18, NONO, SPATA13, ZNF341, RNF19B, PLCB4, HSPA1L, RBM27, KLHL25, C2CD2, CTNND1, GLT6D1, PFDN2, PDGFA, ZNF503, RPS24, MED11, ACTN3, SLC38A2,
CACNA2D3, PRDM9, GTPBP8, ST3GAL6, SLC25A36, ARMC5, BRWD1, CHD9, RPL23, ZYG11A, OSBPL10, ZC3H8, PPP1R26, YAE1, PXYLP1, EIF3A, FAM8A1, HERC6, MBD6, ZCCHC2, RPS15A, NR0B2, PXMP4, STMP1, PIGL,
CPLX2, IFI27, TMCC2, TMED10, DYNLRB1, TNFRSF1A, NEIL1, DHX34, LACTB2, ALOX12B, CLEC2B, PCNP, GARNL3, NELFA, ZCCHC14, EEF1A1, P4HTM, IFT25, THRA, DUXB, WDR47, LGALS3, MARCHF7, PPP1R12B, MAF,
PPP1R21, JAZF1, CASP2, EVL, KIAA2013, NNMT, LIX1L, ZNF281, VILL, HLA-A, WDR7, MNT, RPL3, CNTD1, PAF1, SOST, HMCN2, KCNG3, CTBP2, DDX42, C9orf50, USH1G, UFL1, TRABD2B, TMEM128,
SFTA2, DLG3, C3orf62, MRPL32, LARS2, SLC2A6, PHF20, ARHGEF15, TEP1, EFS, MAML1, UPF2, GLIPR1L1, BIRC6, TMEM92, BRK1, FPR2, EDF1, AGTPBP1, DHRS7C, CCDC28B, ANAPC13, ZNF12, AKAP10, IGLV2-33,
FGF7, SMIM26, SNX24, HES3, FUNDC2, UACA, NDUFS1, NNT, ARPC5L, NXNL2, IDH1, ZNF765, BBS10, OSR1, IL17C, TMBIM6, LTV1, PPAN, SOS1, NBPF3, LPAR5, CYB5R5, RMI2, NT5C1A, GSTM2,
GNG5, ZFAND6, POLE3, WFS1, ETS1, NLRC4, GRAMD2A, ZC3H13, MPV17L, USP24, PRRG1, A2ML1, SH2D4A, KDM3B, PANO1, ADAMTS10, SLC35F3, MIF, SDCBP2, YRDC, GRPEL1, ABHD14A, FAM174C, ITPK1, SLC32A1,
IGFBP2, RPL28, MPZL2, AKR7A2, DDX6, ADGRF3, TNFSF18, CEND1, ATP6V1E2, LLGL2, SPCS3, RGS6, ATG16L1, RIPK1, FOXL2NB, LINC03043, BPIFC, RTN4R, CHGA, FGFR2, LRRC59, NQO2, CERS1, AHR, RHEB,
H6PD, CMPK2, RBBP7, ZMYM4, GNG10, AK4, ATP6V1C1, KLHL31, YIPF6, SPRED2, PSG2, TUBA1A, VEGFD, ZFP64, SVIL, KIF20A, CIMIP5, CCNT1, IRF5, DGLUCY, FAM81A, LOXL3, ZNF236, KIF26B, DNM1,
GIMAP8, CHRNA1, CITED1, NFKB1, KRCC1, HLA-DRA, SLC9A9, ESR1, PDP2, NDST2, HSP90AA1, C6orf120, GEMIN2, CACNB1, NDUFA1, LPXN, LRG1, DNAJB5, GATAD2B, MAST2, PMPCB, NOTUM, NET1, ZNF724, SPTAN1,
LAMA2, IGFL1, TPD52, ZNF213, LTBR, HCFC2, NSMCE1, SMARCD3, TNFAIP2, RPL35A, MYLIP, ABCA4, PHACTR3, HTATIP2, HELB, ODR4, THADA, CDYL2, ATCAY, ELOVL4, SMIM30, PDE1B, TRA2B, SLC2A13, RNF39,
GALP, ELOB, PDIA4, ACOX1, MOV10L1, COMMD7, MED1, NEFH, FAM131C, CABLES2, ZNHIT1, RERG, BAG2, NECAB3, PHF20L1, KLHL35, CADM1, SWI5, F13A1, IGFL2, TDRP, RPL35, ZBTB4, INCENP, ZNF500,
TDRD10, KRTAP10-5, SGSM1, TIGD7, GHDC, ZNF552, SSBP1, PPP1R14B, RAD21L1, XRCC2, SUSD2, TGIF2-RAB5IF, CFHR4, MRPS7, FBXO5, SH3BP5, ABL2, TRPM4, PARP16, KCTD9, TXNDC2, ENDOD1, RPP40, SENP1, CFAP77,
PPP1R16A, ZDHHC13, HESX1, TANGO2, TMC4, RIPOR2, IGSF21, TRMT61A, PON1, MAN1A1, PHLPP1, GIGYF2, DAO, POC1B-GALNT4, SLC44A4, WIPF1, TRIM44, IFT57, RAD54B, PPP2R5A, ENTPD7, SMC5, NAPB, ABHD18, MTERF3,
PSMD5, HEATR5A, HOXB3, IARS2, LYVE1, ATRAID, STXBP5, MBNL2, BSCL2, PLAAT4, USP45, PRRG4, IGLV3-10, DNAJC17, ZNF382, D2HGDH, MAMSTR, LZTR1, CLNS1A, NOSTRIN, IL10RA, DEPDC1, ADGRG6, ISCA1, SPIN1,
XXYLT1, CLCN6, TAMM41, CNPY3, MT-ND6, KRT38, VASP, ZNF761, ARL16, ASNSD1, C2CD4D, DCST2, S100PBP, INSIG1, FAM43B, CYTH1, PGAP4, LIN7C, NPLOC4, ATM, OSM, MFAP4, TMEM67, IGF1, F5,
NXPE1, BACH1, CLTB, KLF5, CCDC194, ACSS3, ZNF626, ANKRD65, HOXC4, SP110, GPATCH4, ZNF525, OSTF1, KIF18B, MSLNL, KLF6, DOCK6, TUBGCP5, ZNF282, BLTP2, ZPR1, ADGRF4, ARMC3, TMEM181, MYLK,
NUMA1, CETN3, DCTN1, EIF4G1, CCDC51, FBXL15, FADS1, CDH18, DNALI1, RGS16, TOLLIP, AGPAT3, RBPMS2, DDIAS, SGMS1, NSMAF, SAMM50, HSP90AB1, CASP6, KRT7, CBFB, GNL2, TMEM186, RNF130, OR2AG1,
DYDC2, INPP4A, ALOXE3, ASCC2, ZBTB9, TENT5B, COX14, MTUS2, KCNK2, DERL2, NFE2L3, IL32, TNFRSF11B, IMPDH2, MAU2, SPRY1, OGDHL, ZNF17, SLC71A2, CTPS1, ATXN2L, PAMR1, SLC6A12, P2RX6, CRTC1,
NAA30, LYPLA2, DRC4, ZNF804B, HIBCH, MATN3, SERPIND1, PRSS3, BMP2, LRRC46, ZNF697, STARD3, PGBD1, HECTD3, CACNA1H, SLC25A18, PERP, CIAO3, CIP2A, KIF2A, TSPAN16, RTEL1-TNFRSF6B, KRT20, EARS2, LTAP1,
C5orf67, CNIH1, TMEM109, LRRC27, MPP4, LINC02961, SIRPB1, GABRB3, PGM3, PSMB9, LSM2, RAB7B, CORO7, ALCAM, DBNL, PLEKHA7, NR1H3, POP4, ZNF830, MYO5B, CRACDL, DNPEP, ITK, CYFIP2, EXOC2,
ADGRB2, CDCA4, IKBKB, ZGLP1, PCBP1, ADH4, ARL14EPL, SIGLEC12, NPC2, BSN, HCFC1, RAB34, RSPO4, ANKRD18A, HHIPL2, EEF2, SRPX2, ZNF845, PMS2, CLECL1, TMEM130, PEX1, BORA, NRDE2, EXOSC1,
SGCE, CDH2, GMFB, NEURL3, KRTAP5-7, SLC25A32, MCM7, GRAMD1B, CCDC148, ZNF703, KCNJ16, KTN1, ULK4, NLK, CXorf38, FBXO6, HDHD5, CD68, CENPS-CORT, NAA60, GNB1, APLNR, NANOS2, DMBT1, IDS,
DHFR, USP43, SUGT1, FIBP, ZSCAN31, NFYA, SPRR1A, MTMR9, SAPCD2, HCN2, RXYLT1, P2RY6, EGLN3, HOXC6, POLM, TAF3, KRTAP9-2, CBX5, MEI1, IL34, MEPE, HDHD2, KLK8, MARCHF2, PRELID2,
DNAJB2, SPATA1, MICB, SPTA1, CGN, SLC26A5, CCZ1B, INTU, NMNAT3, TTC38, EMSY, NOP53, CD300A, OGDH, COG4, FAM20A, FXYD1, SCG3, DLX5, MROH8, DHCR24, CAPRIN1, PPP6R3, EZH2, LYSET,
ARPP19, HEPHL1, PLCL2, CKAP5, KDM5A, GSDME, KCTD18, NCOR2, DBF4, RRBP1, PRSS12, TM9SF2, DHX58, NKX1-2, FAM76A, TEKT5, RRM1, FKBP14, PPP1R1C, ARHGAP17, IYD, MUC13, ADSL, MYADML2, HMG20B,
SMC3, PABPC4, EXTL2, GPR108, PSENEN, PIDD1, ACOT6, PNMT, AURKB, DGKZ, TMEM53, MND1, U2SURP, LAMP3, TRBV18, NRIP2, STON2, PLD2, TAS2R1, ERC1, FOXB1, DNAJC11, STIL, FBRSL1, HADHB,
CFAP90, ZNF250, SRGAP3, MYDGF, CCDC175, C2orf80, PACSIN2, KRT15, NT5DC4, RHOBTB3, SPG21, KANTR, ZNF195, GSK3B, GRIN2C, PCGF1, SUSD4, DEFB135, UCK1, GPC2, KPNA2, CD300LG, TRAF5, RDX, FBXL19,
TOMM20, CDKL4, KIF3C, MVD, GJA9, FBXO7, GNB5, JUND, COG8, GBP5, RSPH1, MESD, ELP4, PRRT1B, POLR3H, LOC102724159, AIRIM, APOE, ZNF439, P3H3, CCDC92, SMC4, GPX4, INPP5A, YARS1,
ENO2, MIEF1, SEMA6C, PHLDB3, COX11, FAM131B, RRAS2, ABCD1, CENPO, DNAH2, B4GALT5, ISG15, CEP68, RNF157, PDCD1LG2, GBA2, KCP, RASD1, IL33R, SOX12, EXOSC7, WAPL, IFI44L, OMA1, SECISBP2L,
CRIP2, TMEM74, AHCYL1, RNF4, NUTF2, LY6E, GPKOW, SLITRK6, OXSR1, MAN1C1, STC1, MAPK3, C10orf90, C9orf72, ARHGDIB, MSH2, CD37, GALNT6, UBXN4, SASH1, MAOA, ZKSCAN1, IQCH, CDC14B, TIMM44,
PCYT2, PSMD9, RTN4IP1, PPIL3, REC8, SLC31A1, MOK, ADAT1, KLHL20, CCDC14, MAPKAP1, ODF1, NUDT4, ZNF687, PIGW, SH3BP2, SHROOM2, SEC23B, PLEKHB1, UROD, NKX2-6, NAA80, BANF1, CACNA2D2, BCAS3,
FBXL14, TEFM, MINDY1, GNAI1, MID1, XPO1, CEP164, GTF2A1, TNIP2, GNB4, ATAD2, RTL6, CFP, IRGQ, RNF113A, FNTA, POLR3B, CEP44, OR51E1, CSRNP1, TK1, KRTCAP3, PCBD1, PUS7L, MMP10,
ZSCAN25, SF3B1, KRT73, ALKBH7, AK7, KRTDAP, ZNF593, GOLGA8A, GNMT, SELENOK, DLGAP3, DIPK2B, ALKBH8, HACD4, BICDL2, MPP7, APOA1, DDX52, RPUSD1, PTPRF, SPIRE2, ZNF69, KCNA6, PPP4R3B, RFX7,
METTL2A, COX8A, CCL15-CCL14, ZAR1L, RFXANK, CCDC12, ATMIN, ABRAXAS1, ROBO4, MAP3K3, ZNF436, PTCHD4, PDP1, NAPG, RECK, TNK1, FBXO21, CCER1, OSBPL5, TMEM165, KRTAP2-4, ORAI2, TNFRSF10D, CUL3, TRAV2,
NGRN, TMEM216, UBXN6, ING1, RAD51, ZNF264, SLFN5, LHFPL2, BARX2, TMEM238L, MRPL36, SERPINA6, ANKS6, NLRP4, HSD17B8, DMTF1, SAMSN1, VPS41, POFUT3, MR1, NSMF, ETV2, KATNB1, RRP15, ABCA3,
USP54, RFX2, IFT52, SRC, RCBTB2, MOB3B, TM9SF4, TMEM50B, BCAP31, METTL18, LMOD1, POLR1F, MTMR10, AP1M2, LAP3, LRRC49, PITX2, CDH24, ABHD13, MELK, TMEM268, GABARAP, STX1B, GALNT5, VSIG10,
DGKH, SACK1H, ERVFRD-1, CDC42EP2, ABCB7, FSD1, PLEKHG4, SLC1A5, PPFIA1, ARFGAP2, RIPK2, MIDEAS, SEC31A, HTR3A, PRR29, MMS22L, PCDHB5, SACM1L, CHAF1A, CAPN12, OXTR, FEV, KDM8, ALG14, ZC3H4,
TAF1A, APAF1, MARS2, RHOD, HOXD1, SCYL1, USP8, TTC19, CARINH, EPYC, CCN2, ZBTB39, DNAJC13, IKZF1, CASKIN2, SLC9D1, EXT2, NOCT, MTLN, EDA2R, SMARCC1, ZNF446, GMPR2, PLEKHG4B, MTM1,
SEMA6A, ERCC1, PRP4K, NGLY1, HDAC10, RTEL1, HDDC3, FGL1, TRIM63, JADE1, ZNF488, TINAG, CHMP3, JPH4, OR13J1, HORMAD2, FOXI3, USP47, NR4A3, UBE2F-SCLY, DCLK1, UBE2G1, CD276, LSM6, SRGAP2,
ARRDC4, KAT7, ZNF266, QSOX2, PRADC1, TADA1, PTGR2, MLXIPL, FOXN2, NAAA, FDXACB1, MSI2, ZNF610, MANBA, AFAP1L2, CTSB, SCAMP5, NR2F2, GATA3, CAPRIN2, KANK3, RGMB, TBC1D5, CHST14, THUMPD3,
SLC35F4, MYO3B, TRIM39, ETF1, GIGYF1, KRTAP10-4, GMPS, RNASE7, TOX4, CDK2AP1, SCFD2, KLHL21, IQUB, BAALC, DHFR2, MS4A14, OLFML2A, ARID4A, CLCN7, IGSF11, NIPA1, ABCE1, CIMIP6, POLR2H, GC,
PPP6R1, PHC3, PSMD1, SSH3, PPP2CA, PAK1, ANKRD9, BMPER, PMS1, TMEM201, METRNL, TSPAN9, SMARCA5, CEP89, ANKRD53, RNF151, CENPC, SEM1, WEE1, AMER1, EMC2, SNX18, MEX3C, FBN3, TRIM14,
KRTAP2-3, NECAP1, VDAC1, AKAP13, NAT9, DNAJC30, CCR5, SCAMP3, EFCAB12, HMGN5, NR2F1, PLOD2, PDLIM3, TXNDC8, C6orf141, H2AC11, BAK1, PRPSAP1, POMGNT2, C9, UBE2H, MAPRE3, CHM, SHISAL2A, TBC1D8,
PRKAG1, XBP1, NFKBIE, RUFY2, SMURF1, TOMM5, SMARCC2, TRIM4, RAP1A, MTPN, CCDC24, PKIG, TESK1, FST, CREB3L4, ARHGAP9, LLPH, IGFBPL1, SPATA24, MUSK, NOXA1, ABHD10, KMT2E, ALG6, BIRC3,
ATP6V0B, AMZ2, LSM14B, RBM38, RNF112, AFG2B, DPP10, PIGBOS1, HNF4G, ANXA2R, TTC7A, PSMD6, USO1, CIART, MAP1A, SYNGR3, ZNF891, CHST8, PLA2G6, STAT2, CATSPER1, NIPAL1, GPRC5B, MALRD1, TMEM187,
ACE, CPSF4L, YPEL2, EDAR, TRBJ2-6, RICTOR, WDR45B, TRAJ10, PLCB2, H2BC3, JAK2, DELEC1, TRAF1, RASSF5, JAML, SREBF2, DPY19L2, MASP1, FAM107A, RIOK1, SEC23IP, DNHD1, CXCR6, PRDM10, COX15,
PSMA4, RABGEF1, TGFBR3L, SETX, ELOVL2, POLR2E, C9orf85, OR7G3, STAT4, QTGAL, ZFYVE9, ALK, C4orf51, BBS5, CFAP73, L3MBTL2, CPT2, CRIPTO, M6PR, VAT1, SPOUT1, ATG9A, PLAC1, GJB4, VAV1,
NTRK3, PIR, BDKRB2, SLC25A42, SCIN, MKLN1, LRRC47, FMNL3, LRPPRC, CYRIB, ANTXR1, EXOC3L2, ZNF232, CKB, TIGAR, LCLAT1, GRXCR2, SAMD11, TIMM17B, PCNT, HACD3, SCNN1G, PLCG2, NCKAP5, INIP,
ATR, NMD3, BCL11B, NPDC1, RHEBL1, PAK5, BTBD8, BOLA3, IGFLR1, EFCAB5, FKBP1A, RDH5, KCTD7, TTC23, GSPT1, FBXO32, VIM, NOL9, HSP90B1, NPM1, KRTAP10-6, RWDD2B, FTSJ3, ZNF418, RALGAPA1,
FCRL6, NKRF, MSX1, CFD, GLB1L, HES1, ZNF579, ALDH7A1, TUBB3, GOLGA5, RFC5, ADCY2, UGT1A6, PIGM, CCNY, CLBA1, TOMM34, ADARB2, GMNN, PENK, HASPIN, GGA2, TRAJ1, CLK2, YTHDF2,
ZNF277, ULK2, ADGRB1, CPSF1, TAFA2, IQCB1, GAPDHS, HNRNPH3, UBE2K, ODF2L, TMEM254, SYNC, UTP23, KREMEN2, MVK, RPS15, BMP6, CHORDC1, TULP3, SETMAR, TEF, FBXO41, SPRY2, PDCD7, CLDN3,
NATD1, LOC440313, CCL20, MBD3L1, PSME3, SMARCD1, SYDE1, TMF1, DPAGT1, PLD5, ZNF214, RGS20, RHAG, ARL6IP5, ZNF407, TPM4, EXOC3, NOP2, LDHD, MTMR14, GART, SLFN12, GABRA2, YWHAQ, MYO1G,
R3HCC1, ART1, TCF19, POLR3C, TERF2IP, SELENOP, GTF2A2, TMEM179B, AUP1, ODAPH, AQR, BRINP3, RND3, COQ10B, VDAC3, WRAP53, CNTN1, SCN4A, TRAV26-1, DPYSL5, RAB36, FAM222A, ASIC1, IGLV4-69, JRK,
SDK1, PDLIM4, ARSL, GZF1, ROGDI, ARSG, DUOX1, ANGPT1, NAGS, ERLN, RERGL, RTKN2, CABCOCO1, MYOCD, SH2D4B, STK32B, AK9, VSTM2A, NDUFV3, SUCO, HNRNPD, EBPL, NPC1L1, TM2D2, SERPINA9,
CDK1, ZDHHC7, ZNF879, CEBPZ, MAFF, RETREG2, TTC9B, KRTAP12-1, GH2, YY1, MTDH, PARD6B, PRKAG2, ASMTL, CEBPA, ISM1, TRIT1, EFCAB13, DYNLL2, NDUFB10, RPS14, CERS5, RNF207, SUV39H1, TSLIG2,
LAMA4, VIPR1, GADD45B, ARAP1, ASPHD2, MYOM2, CACTIN, GAST, GALNT10, MAP3K2, QDPR, TMEM39B, ALPK1, FOXRED1, CRB3, SDF2, ZFP57, RASGEF1B, SMIM5, PKN2, ZNF649, CTSS, EIF3D, ADCY4, SCRT2,
LOXHD1, MAL2, LUM, SEC14L1, TPD52L1, ASNS, PCBP4, KCNMA1, PPM1G, COMMD3-BMI1, LTB4R2, SPATS2, KANSL1L, LFNG, KCNN2, CLDN6, PCDHGA11, CATSPERE, VWCE, NFE2L2, HARBI1, GIT1, POFUT4, CDC7, AGA,
ZKSCAN3, GPBP1, UBALD1, MED4, NHERF2, ANKRD60, FHAD1, CNTFR, TLCD3A, RALGAPB, PCDHGB3, STK38, NRSN2, AKT1, NANP, BIN1, RRS1, IFT74, CFAP298-TCP10L, PHKA1, STIM1, NUP62, GRPEL2, GDF1, ALG11,
CLCF1, GPHN, BCKDK, HNRNPAB, LYZ, MGST2, DRC11L, ATP8B1, TJP2, NCOA5, TRGV11, VPS54, CEP72, EDEM2, TOGARAM1, CPEB3, LMLN, RNF181, CDH17, SPA17, RNF111, SLC38A5, SNRNP25, CLUH, PLBD2,
PRLR, ZNF284, ZFAND2B, ZNF701, PLGRKT, DDX50, ADORA3, CSKMT, QRICH1, THNSL1, EPB41, ASAH2B, INO80, NRCAM, PKN1, OGFOD1, SLC35B4, MS4A1, MFN2, TNPO1, MIA2, NHSL1, PAIP2B, POLR3F, SAMD10,
SBF2, LRRIQ3, RDH10, ZNG1A, TMEM33, SNRK, ZNF680, MOSPD1, LYPD5, USF1, EMC8, ADH1B, CUL5, DNAH10, EBNA1BP2, SOWAHC, NAT14, SIRPB2, CHD8, PHF13, XKR7, UBA7, MLLT1, CKAP2, CDC5L,
ADGRA1, CILP2, POR, MCEE, RB1CC1, BAZ1A, ALG3, PMCH, CTNS, RBM17, AP2A2, DENND4A, ICE1, FTCD, C4orf36, DACT2, TRIP6, MGRN1, CYP3A5, GATC, SCRIB, GABARAPL2, ERI1, NDUFB11, ZNF461,
LMF1, MAPK12, TNKS, PARP3, TNFSF4, SLC23A3, APEX2, DCAF5, STON1, NEMP2, PRIMPOL, HSD17B12, FBXO25, ALMS1, TRBV13, CASD1, SPRTN, OR6C2, POLE2, VHL, KCNJ13, PPP1R2C, RPP38, CENPQ, SNX12,
APC2, KCNC4, GPX3, CYC1, BTBD16, DDAH2, DDX27, ADGRA3, CHST13, GDPGP1, WDR86, PLEKHA5, ABAT, DNASE1, NDUFAF6, ATP10A, NCKAP5L, SLC2A5, SPAG6, SEC13, KLF7, TRAJ48, CROT, SPESP1, TRPV3,
CEP135, EXOC8, GCNT2, FOLR3, CLEC2D, KMT5B, NAA20, MRPS22, SH2D3C, ABR, VGLL3, DONSON, TNFSF13B, RAP1GAP, TTC8, SEMA4D, GALNT8, NDUFS5, MRPS15, MICAL2, ZNF286B, FHL2, WHAMM, VTA1, CCNB3,
NDST1, PCYOX1, SLC34A1, GAS7, EFCAB7, COL5A1, RNF186, CRYZ, TGFB2, PLA2G4B, TRIM26, RAB3B, RABEP2, MCM6, LZTS2, ANAPC11, ZNF217, GRAMD4, INHBE, KLHL11, TMTC2, ATP7B, CDON, PLEK2, TRPV2,
ZFAND3, PTPRA, CMIP, PCYT1A, GRIK5, FER, TLCD3B, MSC, TNKS2, ABHD14B, ESPNL, TTC27, FSTL1, DDO, GPD1L, IFT20, FBH1, C1QC, SLC6A9, ISCU, GNS, ABTB3, CDR2L, NKPD1, ZBTB46,
CSNK1G1, RSL1D1, MZT2A, CMC2, MADD, TRIM7, UBE2B, NHLRC3, EVI2B, VPS39, GCFC2, N4BP2L2, JPH1, RGP1, PET117, USP39, TAF5L, ZNF575, STRIP2, C19orf48P, SNRPB, TOR1A, C1orf185, SH3PXD2B, ITGB6,
PHF12, GNL1, RPS13, GCA, DPM3, CBFA2T3, LRIG3, PKP3, CALHM5, SELENOF, FXYD7, ZMYND19, FICD, TBCA, RPGR, TNC, NUS1, FGD4, SPRING, ITGB1BP1, MPI, ESPL1, NT5C2, NARF, OR8D1,
PKP2, ATP6V1G2-DDX39B, SCML1, ZIC2, DPH5, PRKAA2, ANKRD34B, IVL, OSBPL9, H2BC26, TMEM256-PLSCR3, TEX52, ADHFE1, ING4, COMMD1, IZUMO1R, FBXL18, CEBPG, RNF2, GRK6, TRAJ28, BBIP1, PCDHGC5, ZBP1, G3BP2,
PTGER1, NSUN3, NOL10, MYO10, OPN1SW, LZIC, PPP3CB, TOP3A, RAD9A, HS6ST1, PARS2, MED13, RWDD2A, DNAJC9, LATS2, VAPA, COPZ2, TMEM116, C1QTNF9, ACAP2, SRPRA, ZNF514, TOR3A, B3GALT5, PTOV1,
STRN, PMAIP1, GINM1, MEA1, LBP, NR5A1, PSME3IP1, PPEF2, PYGO1, PPP2R5D, ZNF512B, ATP6V1G2, HNRNPM, LCMT2, TRAJ30, MPRIP, ARFGAP3, URB2, SLC25A20, RTL9, TRIM47, ZBTB48, SSR4, ASF1A, GRHPR,
IL40, SCO2, IDH3G, DRAXIN, POLR1B, VPS18, WBP1, TBP, SLC67A2, HPS6, GDF11, HLA-DMA, TLN1, FARS2, FAM193B, TP53BP1, APBB2, B4GALNT2, STK4, LCK, SLC6A11, MTERF2, C1orf21, PPP1CB, MAFB,
PPP5D1P, PTCD2, NUP133, UPK3BL1, AKT1S1, ESPN, DDHD2, SFMBT1, EXOC1L, STX4, IGLV1-40, EIF2AK3, PPM1A, SMC1A, RNF149, PIM3, ZMIZ2, DIO1, GNAO1, PRL, LPAR2, LDLRAD1, AQP5, STXBP1, SARDH,
CD40, SEPSECS, PSMC3IP, ALDH3A1, GPRIN2, PCDHAC2, TSPAN15, SEMA3A, TGIF2, PALB2, FABP5, UBE2C, EP400, ABITRAM, ASAH1, HSBP1L1, ZSWIM6, SMOX, DLG5, KPTN, ASF1B, HPGD, C2orf92, SULF1, CITED2,
CLCN2, SLC25A17, LRRC43, MRFAP1, AFAP1, TRBJ2-5, ZNF426, AOC1, ISOC2, ELOC, FBXL9P, KCTD21, UNC13A, TSEN34, CRYGC, ACBD5, CRH, DTNB, NXPH2, PPIG, CD302, CARNMT1, TXNRD2, CXADR, RAN,
SLCO4C1, AP1G2, SF3A1, CENPBD1P, MINDY2, KIF23, MRPS28, MAN2B1, SCAND1, NCAM1, C16orf96, TAF1B, OLIG3, SACK1B, GATAD2A, NUDT9, WWC2, SPAG4, ABCF1, TTLL4, STYXL1, LGALS4, EDN1, BBS9, CPB2,
S100Z, CCDC3, STK36, CHMP4C, NUDCD1, SLC35E1, ANKRD36C, DMRT2, H2BC12, FASN, WDR91, CSAD, WFIKKN1, TBXA2R, NKAIN4, PIANP, SEPTIN7, PLXNC1, TMED9, XAB2, VMA12, TPR, ABHD2, RBCK1, SOX2,
L1TD1, OGN, SUCNR1, SRRM3, DNAH8, TYW1B, H2AX, IGHV3-73, MFSD2A, BRSK2, CCDC144A, HBQ1, FBXO46, MUS81, ALKBH3, MEN1, HABP4, GOLT1B, HNRNPDL, NDUFA10, APEH, OAZ3, PSMG3, YTHDF1, IL5RA,
H2AC6, TRAV17, KIAA1549, CEP112, TRAPPC6B, YAF2, COX6B2, KRT78, CLK3, OR10S1, DIP2A, RAD23B, PSMA1, TRAPPC2, NRG2, GPATCH1, THBS4, RSRC1, ZNF527, NREP, OPRM1, AZIN2, ADAT2, FZD2, NFIB,
MRPS17, AFG1L, ZFYVE1, DSG2, ABHD1, BEND3, NEK1, KRT8, RAVER1, TPST2, APBA2, SLC17A7, PDCD1, STAT5A, CMC4, MGST1, WBP2, TCP10L, AKAP19, MYBPC2, CHST2, TSSC4, LMAN2L, SERPINB8, CPED1,
CD47, SCARB2, DTNA, DMAC2L, PCDH17, H2AJ, ZCCHC4, ACAT1, LRIF1, AEN, C3, DYNC1LI1, RGS17, FASTKD2, GTPBP6, NAGLU, GHRHR, BAZ2B, HPD, MEX3A, PARK7, ZNF16, CASP5, DIO2, SLC17A8,
DCP1B, FRS2, ACADS, MDM2, DUS1L, VPS50, MYRIP, NIBAN3, ZDHHC17, DYNC1LI2, ABCC3, PSD, TAF1D, MRPL44, MTAP, SLC1A1, ACTG1, PTGFRN, ZNF507, TXNL1, ECHDC1, RSU1, ST6GALNAC6, TTC9, MRNIP,
DAG1, PCDHGA4, SGK1, NAA38, TRPS1, KRT18, KLC2, MMADHC, PSMB4, TSPAN2, BDP1, PRKCG, CYREN, MBP, CAPZA2, PDHA1, ANKRD13A, TP53I3, PPP1R37, DROSHA, KLHL22, RPS8, TTC22, RINL, METTL8,
LYAR, ARPP21, SBNO2, PICALM, KICS2, COX17, RAD23A, ANXA11, TRAPPC2B, MALT1, UNC13D, GJB7, B4GALT2, CPA4, AKAP12, ANKZF1, NOTCH1, DPY19L1, EIF2S3, LY6K, CELF2, AEBP2, SERPINA1, OCLN, CCDC28A-AS1,
PRRT3, UBE4B, ZDHHC16, CYBC1, HLA-DMB, JARID2, SORBS2, INF2, MYO18A, SERINC5, APRT, KIF1B, POT1, TRBJ2-3, KCNK10, ERVW-1, RPS4Y1, ACP5, PPEF1, PRDM14, RAPGEF4, RRAGB, SUMO3, DPF2, USP34,
TMEM208, B4GAT1, ST6GAL1, ADAM10, SNRNP48, PLEKHO1, THAP10, FLCN, CCNJL, IGHMBP2, TRABD, CRMP1, IQCN, MEF2A, CHAF1B, TRMT10A, HOMER2, SUFU, GPBAR1, PTPN12, KIF5A, SPR, FAM171B, UBE2N, MFAP3,
PYCR3, ZNF598, MYEF2, BMPR1A, BCKDHB, CENPB, DRC9, LIG4, C19orf47, SFXN4, CTDSP2, RAP1B, ZNF585B, ASH2L, AHI1, STK31, RRP7A, RPL14, PNOC, HAUS1, KCNMB3, ANKH, FAM219B, PROKR1, DOCK4,
UBXN8, SLC9A6, RTRAF, BCKDHA, TRAJ61, TCL1A, CNPY1, USH1C, PRTFDC1, ASPN, SEMA3C, ARL13B, CCDC70, CDCA7, VPS53, MCIDAS, GLP2R, TMEM131, EYA2, NEO1, ENGASE, IPO9, TRIM15, LEMD2, ARFGEF3
